MIZORIBINE
Homo sapiens, Probes & Drugs

Targets (7):
- BLM (BLM RecQ like helicase): biochemical pActivity 8.55
- GAA (alpha glucosidase): biochemical pActivity 5.05
- HTT (huntingtin): biochemical pActivity 6.25
- IMPDH2 (inosine monophosphate dehydrogenase 2): inhibitor; drug target
- IMPDH1 (inosine monophosphate dehydrogenase 1): inhibitor; drug target
- KDM4E (lysine demethylase 4E): biochemical pActivity 4.4
- ALDH1A1 (aldehyde dehydrogenase 1 family member A1): biochemical pActivity 4.5
